# OC316

Organism: Homo sapiens
Source: Harmonizome dataset CCLE Cell Line Gene CNV Profiles
Set type: cell line
Association: gene-cell line associations by copy number variation of gene across cell lines
Measurement: copy number variation by microarray

disease: adenocarcinoma, low differentiated; G3 FIGO stage IV (pleural metastasis) (Cell Line Ontology, CLO_0008233)

High copy number (210):
MAGI2-AS2, ADGRL2, GALNT17, PLEKHG1, CENPH, CCNB1, LRRC8C-DT, LRRC8B, LRRC8C, GEMIN8P4, LRRC8D, GBP5, GBP1P1, GBP6, SLC25A53, HSP90B3P, CDC7, ZNF326, ZNF644, BARHL2, HFM1, FAR2P1, TGFBR3, CALN1, SHLD2P3,
NBPF6, MAGI2-AS3, MIR3914-2, MIR3914-1, SAMD13, UOX, DNASE2B, LOC100129138, DPYD-AS1, ZNHIT6, CCN1, PRKACB, RPF1, GNG5, CTBS, LINC01555, SSX2IP, TTLL7, MCOLN2, LPAR3, COL24A1, LOC646626, BCL10, MIR4423, MCOLN3,
C1orf52, SYDE2, DNAI3, MAGI2, LOC644172, CLCA2, ODF2L, LINC01140, LMO4, HS2ST1, BRAF, STAG3L2, PMS2P5, GTF2IRD2, NCF1, CLCA4, CLCA1, DPYD, SPDYE7P, LINC01364, SH3GLB1, NUTM2D, NSUN5P2, SELENOF, POM121,
LIMK1, METTL27, CLDN4, CLDN3, ABHD11, BICDL3P, MIR4284, CASTOR2, ELN, TMEM270, VPS37D, NCF1C, RCC1L, GTF2IRD2B, GBP3, CLCA3P, EIF4H, MIR590, LAT2, RFC2, TBL2, MLXIPL, BCL7B, FZD9, BAZ1B,
PRMT6, GTF2I, CCL26, RHBDD2, MIR4651, SNORA14A, POR, TMEM120A, CCL24, MDH2, STYXL1, NCF1B, STAG3L3, ERICH6B, SIAH3, CBY2, LINC00563, LCP1, RUBCNL, RNU6-66P, FKBP6, FDPSP2, CPB2-AS1, CPB2, STX1A,
DNAJC30, BUD23, TRIM74, TRIM73, STAG3L1, NSUN5P1, DTX2, SPDYE5, POM121C, CLIP2, TPT1, SNORA31, KCTD4, SLC25A30, LINC00330, TPT1-AS1, COG3, ZC3H13, SRRM3, TRIM50, HSPB1, YWHAG, SSC4D, GTF2IRD2P1, NSUN5,
GTF2F2, GTF2B, RBMXL1, KYAT3, ZP3, GTF2IRD1, PKN2, DCDC2, PMS2P3, NRAD1, GBP1, SMIM2-IT1, GPALPP1, NUFIP1, SBDSP1, ESD, TSC22D1-AS1, GBP7, GBP2, SERP2, TSC22D1, DUSP22, POMZP3, GBP4, MIR548D2,
MIR548AA2, SPATA31C1, FMNL2, MTRNR2L1, FLJ36000, FGL2, MSH2, CCDC146, GSAP, CALHM6, TRAPPC3L, LOC541473, APTR, TYW1B, PTPN12, RSBN1L, DPP10-AS1, RPL13AP17, TMEM60, PHTF2, SLC22A15, MAB21L3, SULT1A4, LOC613038, LOC606724,
SLX1A-SULT1A3, BOLA2, SLX1A, SLX1B, SULT1A3, SLX1B-SULT1A4, BOLA2B, LOC388242, ULK4, FAM27E5

Low copy number (69):
WDR72, ATAD3C, ATAD3B, C7, BZW2, PWWP2A, ARRDC4, LETR1, LINC00924, MIR1469, NR2F2, MIGA1, HSPA6, FCGR2A, DNAH6, SYNM, PGPEP1L, SPATA8, FAM169BP, MIR4714, FCGR3A, GLRA1, DYNC1I1, ZP4, LOC100130331,
RNU6-53P, ANO6, MIR924HG, RET, LINC00923, CACNB2, COL4A1, IGF1R, FCGR2B, TAOK3, COL4A2, KCNH5, MDGA2, MSI2, ODF4, LRP1B, SELENOT, VCAN, ADCY8, TP53TG3D, TREML2, SLC6A10P, ZNF84, ZNF140, GBE1,
OR51A2, IGDCC3, RPLP1, SKOR1, LOC145837, KIF23, CALML4, CLN6, SNAPC5, RPL4, SNORD16, SNORD18C, SNORD18B, SNORD18A, PARP16, SCARNA14, TIPIN, IGDCC4, LCTL
